progressive familial intrahepatic cholestasis 2
Drosophila melanogaster, Alliance of Genome Resources disease annotations

A progressive familial intrahepatic cholestasis characterized by autosomal recessive inheritance that has material basis in mutation in the ABCB11 gene on chromosome 2q31.

Identifier: DOID:0070222
Synonyms: BSEP deficiency; PFIC2; progressive familial intrahepatic cholestasis type 2
Parent terms: is a autosomal recessive disease; is a progressive familial intrahepatic cholestasis
Evidence codes: IEA electronic annotation

Associated genes (1):
- Mdr50 (Multi drug resistance 50): implicated via orthology, IEA based on ABCB11 (Hsa); IEA based on ABCB11 (Hsa), abcb11b (Dre)
